# lateral line development

Organism: Danio rerio
Source: ZFIN single-gene phenotypes, by affected structure or process
Aspect: biological process

The process whose specific outcome is the progression of the lateral line over time, from its formation to the mature structure. The lateral line consists of small sensory patches (neuromasts) located superficially on the skin or just under the skin in fluid-filled canals on the head and body of all fishes and most amphibians. The lateral line develops from cranial ectodermal placodes situated behind the ear and between the eye and ear.

Genes whose perturbation gives this phenotype (2):
- tmie (transmembrane inner ear): (delayed) WT + MO1-tmie + MO2-tmie ZDB-PUB-080324-3
- sulf1 (sulfatase 1): (process quality) zf106Tg + MO2-sulf1 ZDB-PUB-130422-14

Further genes annotated to more specific terms (68):
ackr3a, ackr3b, aldh1l1, anos1a, apc, cacna1da, cdh23, cdh4, cxcl12a, cxcr4b, eif4a1a, emx2, epcam, esr1, etf1b, ext2, eya4, f11r.1, fbxo5, fgf10a, gata4, gnb1a, gpc4, hdac1, hdac3,
hmx3a, hoxb8a, il17rd, ildr1b, insm1a, itchb, itga8, kif15, kremen1, lef1, lmln, mcf2lb, mcm7, mib1, mmp25b, ndrg2, neurod1, ngfrb, ntrk2b, pcdh15a, pcsk5a, pho, prnprs3, prpf4, prps1a,
rpa1, rps20, rspo3, s1pr2, sec61a1a, sema3d, sh3pxd2aa, shroom3, slc12a5b, slc17a8, slc7a6os, snrnp25, snrnp48, src, taf5, tgfb1a, tnfrsf19, wnk1b

Identifier: GO:0048882
Synonyms: LL development
Parent terms: is a tissue development; is a animal gross anatomical part developmental process; part of lateral line system development
Child terms with annotated genes: neuromast primordium migration (33); neuromast development (44); anterior lateral line development (1); posterior lateral line development (46)
